# Abnormal Megakaryocyte Differentiation MP:0000229

Organism: Mus musculus
Source: Enrichr library MGI Mammalian Phenotype Level 4 2024
Set type: genes associated with a phenotype
Resource: http://www.informatics.jax.org/

Genes (17):
Abcg5, Agbl4, Bub1b, Gata1, Gfi1b, Gp1ba, Jak2, Mafg, Mmp9, Myb, Myh9, Ranbp10, Rasa3, Rgs18, Runx1, Tuba4a, Zfpm1
